Organism: Homo sapiens
Source: Enrichr library Virus-Host PPI P-HIPSTer 2020
Set type: human proteins that interact, or are predicted to interact, with a virus or viral protein
Resource: http://phipster.org/

Genes (54):
VCAM1, BAG3, VCP, YWHAG, SERPINF2, TRIB3, CBX5, LILRB1, HSP90AB1, SUMO2, ESR1, EVL, VARS1, TARS1, STAT1, BRCA1, TP53, CDK2, SRPK2, SFN, F2, PKM, STAT3, TERF1, APP,
CD8A, YWHAH, YWHAE, ATM, CTNNB1, HSP90AA1, PAICS, EZR, TRAF2, EP300, DIAPH1, NPM1, CUL1, YWHAQ, TAP2, GRB2, B2M, SQSTM1, ABL1, CSNK2A1, WASF1, TERF2, FN1, YWHAZ, FASLG,
YWHAB, SRC, MSN, CUL3

Gene list: Norovirus Hu/GII/Seoul1282/KOR/2010 nonstructural protein
